GO term: negative regulation of bone mineralization involved in bone maturation
Species: Rattus norvegicus
Database: Gene Ontology annotations
Description: Any process that stops, prevents or reduces the frequency, rate or extent of bone mineralization involved in bone maturation.
Identifier: GO:1900158
Synonyms: down regulation of bone mineralization involved in bone maturation; down-regulation of bone mineralization involved in bone maturation; downregulation of bone mineralization involved in bone maturation
Parent terms: is a negative regulation of bone mineralization
Regulates: negatively regulates bone mineralization involved in bone maturation
Aspect: biological process
Evidence codes: IBA biological aspect of ancestor; IMP mutant phenotype; ISO sequence orthology

Genes annotated directly (4):
- Pth (parathyroid hormone): involved in, IMP PMID:11604398
- Rflnb (refilin B): acts upstream of or within, ISO | involved in, IBA
- Grem1 (gremlin 1, DAN family BMP antagonist): involved in, ISO
- Rflna (refilin A): acts upstream of or within, ISO
